# U2-type spliceosomal complex

Organism: Candida parapsilosis CDC317
Source: Gene Ontology annotations
Aspect: cellular component
Evidence codes: IEA electronic annotation

Any spliceosomal complex that forms during the splicing of a messenger RNA primary transcript to excise an intron that has canonical consensus sequences near the 5' and 3' ends.

Genes annotated directly (3):
- BUD31 (U2 snRNP complex subunit): part of, IEA
- CPAR2_503680 (DEAH-box ATP-dependent RNA helicase): part of, IEA
- CPAR2_504160 (mRNA splicing protein): part of, IEA

Further genes annotated to more specific terms (3):
- CPAR2_108080 (splicing factor SR family protein)
- CPAR2_212240 (uncharacterized protein)
- ISY1 (Isy1p)

Identifier: GO:0005684
Synonyms: major (U2-type) spliceosomal complex; major spliceosomal complex
Parent terms: is a spliceosomal complex
Child terms with annotated genes: commitment complex (1); U2-type prespliceosome (2); U2-type post-mRNA release spliceosomal complex (1)
